Organism: Homo sapiens
Source: Harmonizome dataset GeneSigDB Published Gene Signatures
Set type: PubMedID
Association: gene-PubMedID associations by PubMedID of publication reporting gene signature
Measurement: association by data aggregation

Genes (22):
ACOT7, ARPP19, ATP2A2, CACNB3, CALY, CHMP3, CHN1, CTNND1, FAM131A, FGFR2, KCNH3, KIFC2, MAT2B, NEFL, PPP1R1B, PPP3CA, PRKCZ, RPH3A, SLC30A3, SYNGR3, TYRO3, WIPF3

Set: 15750623-SuppTable1b
Study: PMID:15750623
Link: http://genesigdb.org/genesigdb/signaturedetail.jsp?signatureId=15750623-SuppTable1b
